EZH2 (Homo sapiens): relations recorded in curated interaction databases (part 1 of 2)

EZH2 interacts with AAAS (BioGRID) [PMID 27634302]; AARS1 (BioGRID) [PMID 36517590]; ABCD1 (BioGRID) [PMID 36517590]; ABCE1 (BioGRID) [PMID 36517590]; ABCF2 (BioGRID) [PMID 36517590]; ABHD12B (BioGRID) [PMID 36517590]; ABHD16B (BioGRID) [PMID 27634302]; ABT1 (BioGRID) [PMID 27634302]; ACADS (BioGRID) [PMID 36517590]; ACADVL (BioGRID) [PMID 36517590]; ACIN1 (BioGRID) [PMID 27634302]; ACLY (BioGRID) [PMID 36517590]; ACO2 (BioGRID) [PMID 36517590]; ACOT13 (BioGRID) [PMID 36517590]; ACOT7 (BioGRID) [PMID 36517590]; ACTB (BioGRID) [PMID 36517590]; ACTG1 (BioGRID) [PMID 24457600]; ACTN1 (BioGRID) [PMID 24457600]; ACTN4 (BioGRID) [PMID 36517590]; ACTR2 (BioGRID) [PMID 36517590]; ACTR3 (BioGRID) [PMID 36517590]; ADAM7 (BioGRID) [PMID 36517590]; ADAR (BioGRID) [PMID 24457600]; ADRB2 (IntAct) [PMID 32814053]; AEBP2 (IntAct/DIP/BioGRID/HPRD) [PMID 15225548, 20075857, 21078963, 24457600, 24981860, 26186194 and 11 more].
EZH2 interacts with AFG3L2 (BioGRID) [PMID 27634302]; AGO2 (IntAct/DIP) [PMID 19955415]; AGPS (BioGRID) [PMID 36517590]; AGRN (BioGRID) [PMID 36517590]; AHCTF1 (BioGRID) [PMID 27634302]; AHCY (BioGRID) [PMID 36517590]; AHNAK (BioGRID) [PMID 27634302, 36517590]; AHSG (BioGRID) [PMID 36517590]; AK3 (BioGRID) [PMID 36517590]; AKAP8 (BioGRID) [PMID 24457600]; AKR1C4 (BioGRID) [PMID 36517590]; AKT1 (BioGRID/HPRD) [PMID 16224021]; ALB (BioGRID) [PMID 36517590]; ALDH18A1 (BioGRID) [PMID 36517590]; ALDH3A2 (BioGRID) [PMID 36517590]; ALDOA (BioGRID) [PMID 36517590]; ALYREF (BioGRID) [PMID 27634302, 36517590]; AMOTL2 (BioGRID) [PMID 36517590]; AMZ2 (BioGRID) [PMID 27634302]; ANGEL2 (BioGRID) [PMID 27634302]; ANKFY1 (BioGRID) [PMID 24457600]; ANKRD28 (BioGRID) [PMID 27634302]; ANKS1A (BioGRID) [PMID 27634302]; ANO7 (BioGRID) [PMID 36517590]; ANP32A (BioGRID) [PMID 36517590].
EZH2 interacts with ANXA1 (BioGRID) [PMID 36517590]; ANXA2 (BioGRID) [PMID 36517590]; ANXA4 (BioGRID) [PMID 24457600]; ANXA5 (BioGRID) [PMID 36517590]; ANXA6 (BioGRID) [PMID 36517590]; AP2A1 (BioGRID) [PMID 36517590]; AP2B1 (BioGRID) [PMID 36517590]; AP2M1 (BioGRID) [PMID 36517590]; APEH (BioGRID) [PMID 36517590]; API5 (IntAct/BioGRID) [PMID 26496610]; APOL2 (BioGRID) [PMID 36517590]; AQR (BioGRID) [PMID 27634302]; AR (IntAct/BioGRID) [PMID 22531786, 24457600, 27728805, 30628724]; ARCN1 (BioGRID) [PMID 36517590]; ARF4 (BioGRID) [PMID 27634302, 36517590]; ARF5 (BioGRID) [PMID 36517590]; ARF6 (BioGRID) [PMID 36517590]; ARG1 (BioGRID) [PMID 24457600, 36517590]; ARGLU1 (BioGRID) [PMID 36517590]; ARHGDIA (BioGRID) [PMID 36517590]; ARID1A (BioGRID) [PMID 27634302, 28068325, 35210568, 36517590]; ARID3B (BioGRID) [PMID 27634302]; ARID4B (BioGRID) [PMID 24981860]; ARL8A (BioGRID) [PMID 36517590]; ARL8B (BioGRID) [PMID 36517590].
EZH2 interacts with ARMC12 (BioGRID) [PMID 30026490]; ARMC8 (BioGRID) [PMID 27634302]; ARMCX1 (BioGRID) [PMID 27634302]; ARMCX2 (BioGRID) [PMID 27634302]; ARMCX3 (BioGRID) [PMID 27634302]; ARPC1A (BioGRID) [PMID 36517590]; ARPC1B (BioGRID) [PMID 36517590]; ARPC2 (BioGRID) [PMID 36517590]; ARPC3 (BioGRID) [PMID 36517590]; ARPC4 (BioGRID) [PMID 36517590]; ARPC5L (BioGRID) [PMID 36517590]; ASCC3 (BioGRID) [PMID 27634302]; ASH2L (BioGRID) [PMID 27634302]; ASPSCR1 (BioGRID) [PMID 24457600]; ASXL1 (IntAct/BioGRID) [PMID 22897849]; ATF1 (BioGRID) [PMID 24457600]; ATF2 (IntAct) [PMID 22439931]; ATIC (BioGRID) [PMID 36517590]; ATP1A1 (IntAct/BioGRID/HPRD) [PMID 16169070, 36517590]; ATP1B1 (IntAct/BioGRID) [PMID 21900206]; ATP2A1 (BioGRID) [PMID 36517590]; ATP2A2 (BioGRID) [PMID 24457600, 36517590]; ATP5F1A (BioGRID) [PMID 36517590]; ATP5F1B (BioGRID) [PMID 24457600, 36517590]; ATP5F1C (BioGRID) [PMID 24457600, 36517590].
EZH2 interacts with ATP5F1D (BioGRID) [PMID 36517590]; ATP5MG (BioGRID) [PMID 36517590]; ATP5PO (BioGRID) [PMID 36517590]; ATP6AP1 (BioGRID) [PMID 36517590]; ATP6V0A1 (BioGRID) [PMID 36517590]; ATP6V1A (BioGRID) [PMID 36517590]; ATP6V1B2 (BioGRID) [PMID 36517590]; ATP6V1H (BioGRID) [PMID 36517590]; ATRX (IntAct/BioGRID/HPRD) [PMID 9499421, 25417162, 27634302]; AZGP1 (BioGRID) [PMID 36517590]; BACH1 (BioGRID) [PMID 30891497]; BAG3 (BioGRID) [PMID 36517590]; BAHD1 (BioGRID) [PMID 33156908]; BAZ1A (BioGRID) [PMID 27634302]; BCAR1 (BioGRID) [PMID 33001583]; BCL11A (BioGRID) [PMID 24981860, 29263092]; BCL6 (IntAct) [PMID 27505670]; BCL7C (BioGRID) [PMID 27634302]; BCL9L (BioGRID) [PMID 27634302]; BCOR (IntAct) [PMID 27505670]; BEND3 (BioGRID) [PMID 27634302]; BHLHE40 (IntAct) [PMID 23555304]; BIRC6 (BioGRID) [PMID 27634302]; BLVRA (BioGRID) [PMID 36517590]; BMI1 (IntAct) [PMID 23238014, 23540691].
EZH2 interacts with BOD1L1 (BioGRID) [PMID 27634302]; BPTF (BioGRID) [PMID 24981860, 27634302]; BRCA1 (IntAct/BioGRID) [PMID 23624935, 25531315]; BRD2 (BioGRID) [PMID 27634302]; BRD3 (BioGRID) [PMID 27634302]; BRD4 (IntAct/BioGRID) [PMID 22761572, 27634302, 888800000289]; BRD7 (BioGRID) [PMID 27634302]; BRMS1 (BioGRID) [PMID 27634302]; BRMS1L (BioGRID) [PMID 24981860, 27634302]; BTN2A1 (HPRD) [PMID 16169070]; BTRC (IntAct/BioGRID) [PMID 24469040, 28514442, 33961781]; BUB3 (BioGRID) [PMID 27634302, 36517590]; C17orf49 (BioGRID) [PMID 24981860]; C18orf63 (BioGRID) [PMID 36517590]; C7orf25 (IntAct/BioGRID) [PMID 21900206]; C9orf43 (BioGRID) [PMID 27634302]; CACTIN (BioGRID) [PMID 27634302]; CAD (BioGRID) [PMID 36517590]; CALM1 (BioGRID) [PMID 36517590]; CALM2 (BioGRID) [PMID 36517590]; CALM3 (BioGRID) [PMID 36517590]; CALML3 (BioGRID) [PMID 24457600, 36517590]; CALR (BioGRID) [PMID 36517590]; CALU (BioGRID) [PMID 36517590]; CAND1 (BioGRID) [PMID 27634302].
EZH2 interacts with CANX (BioGRID) [PMID 36517590]; CAP1 (BioGRID) [PMID 36517590]; CAPRIN1 (BioGRID) [PMID 35271311, 36517590]; CAPS (BioGRID) [PMID 36517590]; CAPZA1 (BioGRID) [PMID 36517590]; CAPZA2 (BioGRID) [PMID 36517590]; CAPZB (BioGRID) [PMID 36517590]; CASKIN1 (BioGRID) [PMID 36517590]; CASP14 (BioGRID) [PMID 36517590]; CAVIN1 (BioGRID) [PMID 36517590]; CBLL1 (BioGRID) [PMID 27634302]; CBX1 (IntAct/BioGRID) [PMID 26496610, 36517590]; CBX5 (BioGRID) [PMID 27634302]; CCAR1 (BioGRID) [PMID 27634302]; CCAR2 (BioGRID) [PMID 27634302]; CCDC12 (BioGRID) [PMID 27634302]; CCDC141 (BioGRID) [PMID 27634302]; CCDC71 (BioGRID) [PMID 34780483]; CCDC85B (IntAct/BioGRID/HPRD) [PMID 16189514]; CCDC9 (BioGRID) [PMID 27634302]; CCDC93 (IntAct/BioGRID) [PMID 26496610]; CCNB1 (BioGRID) [PMID 27634302]; CCNK (BioGRID) [PMID 27634302]; CCP110 (BioGRID) [PMID 27634302]; CCT2 (BioGRID) [PMID 36517590].
EZH2 interacts with CCT3 (BioGRID) [PMID 36517590]; CCT4 (BioGRID) [PMID 36517590]; CCT5 (BioGRID) [PMID 36517590]; CCT6A (BioGRID) [PMID 27634302, 36517590]; CCT6B (BioGRID) [PMID 36517590]; CCT7 (BioGRID) [PMID 36517590]; CCT8 (BioGRID) [PMID 36517590]; CD44 (BioGRID) [PMID 36517590]; CDC27 (BioGRID) [PMID 36517590]; CDC42 (BioGRID) [PMID 36517590]; CDCA7L (IntAct/BioGRID) [PMID 26496610]; CDIPT (BioGRID) [PMID 36517590]; CDK1 (BioGRID) [PMID 20935635, 21123648, 21131960, 21135039, 25800736, 27716745 and 2 more]; CDK11B (BioGRID) [PMID 27634302]; CDK13 (BioGRID) [PMID 27634302]; CDK2 (BioGRID) [PMID 20935635, 36517590]; CDK2AP1 (BioGRID) [PMID 24981860]; CDK6 (IntAct/BioGRID) [PMID 22094256]; CDKN2B-AS1 (BioGRID) [PMID 22659877]; CDKN2C (IntAct/BioGRID) [PMID 26496610]; CDT1 (BioGRID) [PMID 27634302]; CDYL (BioGRID) [PMID 22009739]; CEBPZ (BioGRID) [PMID 27634302]; CECR2 (BioGRID) [PMID 27634302]; CELF1 (BioGRID) [PMID 27634302].
EZH2 interacts with CENPJ (BioGRID) [PMID 27634302]; CENPV (IntAct/BioGRID) [PMID 26496610, 27634302]; CEP162 (BioGRID) [PMID 36517590]; CEP192 (IntAct/BioGRID) [PMID 26496610]; CEP290 (BioGRID) [PMID 27634302]; CEP44 (BioGRID) [PMID 27634302]; CEP63 (IntAct/BioGRID) [PMID 25416956, 31515488]; CFAP20 (BioGRID) [PMID 27634302]; CFL1 (BioGRID) [PMID 36517590]; CFL2 (BioGRID) [PMID 36517590]; CHAF1A (BioGRID) [PMID 27634302]; CHAF1B (BioGRID) [PMID 27634302]; CHAT (IntAct) [PMID 32814053]; CHCHD3 (BioGRID) [PMID 24457600, 36517590]; CHD1 (BioGRID) [PMID 27634302]; CHD2 (BioGRID) [PMID 27634302]; CHD3 (BioGRID) [PMID 24981860, 27634302]; CHD4 (BioGRID) [PMID 24981860, 26344197, 28068325, 28486105, 36517590]; CHD6 (BioGRID) [PMID 27634302]; CHD7 (BioGRID) [PMID 27634302]; CHD8 (BioGRID) [PMID 27634302]; CHMP4B (BioGRID) [PMID 36517590]; CHTOP (BioGRID) [PMID 36517590]; CIRBP (BioGRID) [PMID 36517590]; CIT (BioGRID) [PMID 24457600].
EZH2 interacts with CKAP4 (BioGRID) [PMID 36517590]; CKB (BioGRID) [PMID 36517590]; CLASRP (BioGRID) [PMID 27634302]; CLIC1 (BioGRID) [PMID 36517590]; CLPTM1 (BioGRID) [PMID 36517590]; CLTA (BioGRID) [PMID 36517590]; CLTC (BioGRID) [PMID 36517590]; CMAS (BioGRID) [PMID 27634302]; CMPK1 (BioGRID) [PMID 36517590]; CNBP (BioGRID) [PMID 24457600, 36517590]; CNDP2 (BioGRID) [PMID 36517590]; CNOT1 (BioGRID) [PMID 27634302]; CNTROB (BioGRID) [PMID 27634302]; COPA (BioGRID) [PMID 36517590]; COPB1 (BioGRID) [PMID 24457600]; COPG2 (BioGRID) [PMID 36517590]; CORO1C (BioGRID) [PMID 36517590]; COTL1 (BioGRID) [PMID 36517590]; COX7A2 (BioGRID) [PMID 36517590]; CPSF1 (BioGRID) [PMID 24457600]; CPSF2 (BioGRID) [PMID 24457600]; CPSF4 (BioGRID) [PMID 27634302]; CPSF6 (BioGRID) [PMID 24457600, 27634302]; CPSF7 (BioGRID) [PMID 24457600]; CRABP2 (BioGRID) [PMID 27634302].
EZH2 interacts with CRISPLD1 (BioGRID) [PMID 27634302]; CRNKL1 (BioGRID) [PMID 27634302]; CRY2 (BioGRID) [PMID 23555304]; CRYBG1 (BioGRID) [PMID 27634302]; CRYBG2 (BioGRID) [PMID 27634302]; CS (BioGRID) [PMID 36517590]; CSE1L (BioGRID) [PMID 27634302, 36517590]; CSNK1D (BioGRID) [PMID 27634302]; CSNK2B (IntAct/BioGRID) [PMID 23555304, 27634302]; CSRP1 (BioGRID) [PMID 36517590]; CTBP1 (IntAct/BioGRID) [PMID 27634302, 31041561]; CTCF (BioGRID) [PMID 31917284]; CTNNB1 (BioGRID) [PMID 17502350, 19661437, 27634302, 31130994]; CTNNBL1 (BioGRID) [PMID 27634302]; CTPS1 (BioGRID) [PMID 36517590]; CTSB (BioGRID) [PMID 36517590]; CTSD (BioGRID) [PMID 36517590]; CTSZ (BioGRID) [PMID 36517590]; CUL1 (BioGRID) [PMID 24469040]; CUL4B (IntAct/BioGRID) [PMID 23238014, 24292684, 27634302, 36517590]; CUTA (BioGRID) [PMID 36517590]; CWC15 (BioGRID) [PMID 27634302]; CXCR6 (BioGRID) [PMID 36517590]; CYB5R3 (BioGRID) [PMID 36517590]; CYCS (BioGRID) [PMID 36517590].
EZH2 interacts with CYFIP1 (BioGRID) [PMID 36517590]; CYP4X1 (BioGRID) [PMID 36517590]; DANCR (BioGRID) [PMID 27716745, 33293663]; DARS1 (BioGRID) [PMID 36517590]; DAZAP1 (BioGRID) [PMID 24457600, 27634302]; DBN1 (BioGRID) [PMID 24457600]; DBNL (BioGRID) [PMID 36517590]; DCD (BioGRID) [PMID 36517590]; DCDC2 (BioGRID) [PMID 36517590]; DCLK1 (BioGRID) [PMID 36517590]; DCPS (BioGRID) [PMID 36517590]; DCTN1 (BioGRID) [PMID 36517590]; DCXR (BioGRID) [PMID 36517590]; DDB1 (IntAct/BioGRID) [PMID 23238014, 27634302]; DDB2 (BioGRID) [PMID 26130719]; DDOST (BioGRID) [PMID 36517590]; DDX1 (BioGRID) [PMID 36517590]; DDX11 (BioGRID) [PMID 31097223]; DDX17 (BioGRID) [PMID 36517590]; DDX21 (BioGRID) [PMID 36517590]; DDX39A (BioGRID) [PMID 36517590]; DDX3X (BioGRID) [PMID 24457600, 36517590]; DDX3Y (BioGRID) [PMID 36517590]; DDX47 (BioGRID) [PMID 36517590]; DDX5 (BioGRID) [PMID 24457600, 27338022, 33754075, 36517590].
EZH2 interacts with DEK (BioGRID) [PMID 27634302]; DELEC1 (BioGRID) [PMID 23555304]; DGKG (BioGRID) [PMID 36517590]; DHCR7 (BioGRID) [PMID 36517590]; DHX15 (BioGRID) [PMID 36517590]; DHX30 (BioGRID) [PMID 24457600]; DHX36 (BioGRID) [PMID 24457600]; DHX9 (BioGRID) [PMID 24457600, 36517590]; DIS3L2 (BioGRID) [PMID 36517590]; DISC1 (IntAct) [PMID 31413325]; DLAT (BioGRID) [PMID 36517590]; DLST (BioGRID) [PMID 36517590]; DMAP1 (BioGRID) [PMID 27634302]; DNA2 (BioGRID) [PMID 27634302]; DNAAF5 (IntAct/BioGRID) [PMID 26496610]; DNAAF8 (BioGRID) [PMID 27634302]; DNAH3 (BioGRID) [PMID 36517590]; DNAJA1 (BioGRID) [PMID 36517590]; DNAJA2 (BioGRID) [PMID 36517590]; DNAJB1 (BioGRID) [PMID 36517590]; DNAJB11 (IntAct/BioGRID) [PMID 21900206]; DNAJC13 (BioGRID) [PMID 36517590]; DNAJC2 (DIP) [PMID 21179169]; DNAJC21 (IntAct/BioGRID) [PMID 26496610]; DNAJC9 (BioGRID) [PMID 36517590].
EZH2 interacts with DNMT1 (IntAct/BioGRID/HPRD) [PMID 16357870, 21378168, 22094255, 28068325, 31130994, 35257481]; DNMT3A (IntAct/BioGRID/HPRD) [PMID 16357870, 24074865]; DNMT3B (IntAct/BioGRID/HPRD) [PMID 16357870, 22094255, 24074865, 25531315, 27728808]; DPF2 (BioGRID) [PMID 27634302]; DPP10 (BioGRID) [PMID 36517590]; DPY19L1 (BioGRID) [PMID 27634302]; DPYSL2 (BioGRID) [PMID 36517590]; DPYSL3 (BioGRID) [PMID 36517590]; DRG1 (BioGRID) [PMID 36517590]; DRG2 (BioGRID) [PMID 36517590]; DSC3 (BioGRID) [PMID 24457600]; DSG1 (BioGRID) [PMID 36517590]; DSP (BioGRID) [PMID 36517590]; DSTN (BioGRID) [PMID 36517590]; DUT (BioGRID) [PMID 36517590]; DYNC1H1 (BioGRID) [PMID 36517590]; DYNLL1 (BioGRID) [PMID 36517590]; DYNLT3 (BioGRID) [PMID 24457600]; E2F1 (BioGRID) [PMID 24771265]; E2F6 (BioGRID/HPRD) [PMID 15536069, 16565076]; ECHS1 (BioGRID) [PMID 36517590]; EDIL3 (BioGRID) [PMID 36517590]; EED (BIND/IntAct/DIP/BioGRID/HPRD) [PMID 9584197, 9584199, 9742080, 10581039, 11158321, 12435631 and 46 more]; EEF1A1 (BioGRID) [PMID 36517590]; EEF1A2 (BioGRID) [PMID 33961781].
EZH2 interacts with EEF1B2 (BioGRID) [PMID 36517590]; EEF1D (BioGRID) [PMID 36517590]; EEF1G (BioGRID) [PMID 36517590]; EEF2 (BioGRID) [PMID 36517590]; EFTUD2 (BioGRID) [PMID 24457600, 36517590]; EHD4 (BioGRID) [PMID 36517590]; EHMT1 (BioGRID) [PMID 22659877, 27634302]; EHMT2 (IntAct/BioGRID) [PMID 26496610, 27634302]; EIF2A (BioGRID) [PMID 27634302]; EIF2AK2 (BioGRID) [PMID 36517590]; EIF2B1 (BioGRID) [PMID 36517590]; EIF2S1 (BioGRID) [PMID 36517590]; EIF2S2 (BioGRID) [PMID 36517590]; EIF2S3 (BioGRID) [PMID 36517590]; EIF3A (BioGRID) [PMID 36517590]; EIF3C (BioGRID) [PMID 36517590]; EIF3D (BioGRID) [PMID 36517590]; EIF3E (BioGRID) [PMID 36517590]; EIF3F (BioGRID) [PMID 27634302, 36517590]; EIF3G (BioGRID) [PMID 27634302]; EIF3H (BioGRID) [PMID 27634302]; EIF3I (BioGRID) [PMID 36517590]; EIF3K (BioGRID) [PMID 27634302]; EIF3L (BioGRID) [PMID 36517590]; EIF4A1 (BioGRID) [PMID 36517590].
EZH2 interacts with EIF4A3 (BioGRID) [PMID 36517590]; EIF5A2 (BioGRID) [PMID 36517590]; ELAVL1 (BioGRID) [PMID 24457600, 36517590]; ELOB (BioGRID) [PMID 27634302, 31253590]; ELOC (BioGRID) [PMID 27634302]; EMD (BioGRID) [PMID 36517590]; EMG1 (BioGRID) [PMID 36517590]; ENO1 (BioGRID) [PMID 36517590]; ENO2 (BioGRID) [PMID 36517590]; EP300 (BioGRID) [PMID 28068325, 35210568]; EP400 (BioGRID) [PMID 27634302]; EPC1 (BioGRID/HPRD) [PMID 15536069]; EPC2 (BioGRID) [PMID 22659877]; EPHA6 (BioGRID) [PMID 36517590]; EPHX1 (BioGRID) [PMID 36517590]; EPOP (IntAct/BioGRID) [PMID 24981860, 26496610, 27634302, 27705803, 33961781]; EPRS1 (BioGRID) [PMID 24457600, 36517590]; ERG (IntAct) [PMID 22531786]; ERH (BioGRID) [PMID 24457600, 36517590]; ERO1A (BioGRID) [PMID 36517590]; ESR1 (IntAct/BioGRID) [PMID 17502350, 31527615]; ESYT1 (BioGRID) [PMID 36517590]; ETFA (BioGRID) [PMID 36517590]; EWSR1 (IntAct/BioGRID) [PMID 20211142, 24457600]; EXOSC3 (BioGRID) [PMID 27634302].
EZH2 interacts with EXOSC4 (BioGRID) [PMID 27634302]; EXOSC6 (BioGRID) [PMID 27634302]; EXOSC8 (BioGRID) [PMID 27634302]; EXOSC9 (BioGRID) [PMID 27634302]; EYA1 (BioGRID) [PMID 27634302]; EZH1 (IntAct/DIP/BioGRID) [PMID 19026780, 19026781, 20075857, 24981860, 27634302, 30779601 and 3 more]; EZHIP (BioGRID) [PMID 31281901]; EZR (BioGRID) [PMID 36517590]; FABP5 (BioGRID) [PMID 24457600]; FAM120A (BioGRID) [PMID 24457600, 27634302, 36517590]; FANCI (BioGRID) [PMID 27634302]; FARP1 (HPRD) [PMID 16169070]; FARSB (BioGRID) [PMID 36517590]; FASN (BioGRID) [PMID 36517590]; FAT1 (IntAct/BioGRID) [PMID 26496610]; FAU (BioGRID) [PMID 36517590]; FBL (BioGRID) [PMID 24457600, 36517590]; FBP1 (BioGRID) [PMID 31948940]; FBXL18 (BioGRID) [PMID 24457600]; FBXW11 (BioGRID) [PMID 25332235, 25515538, 33961781]; FBXW7 (BioGRID) [PMID 28242758]; FEN1 (BioGRID) [PMID 36517590]; FGFR3 (IntAct) [PMID 32814053]; FH (BioGRID) [PMID 36517590]; FHL2 (BioGRID) [PMID 27634302].
EZH2 interacts with FHL3 (BioGRID) [PMID 27634302]; FIP1L1 (BioGRID) [PMID 24457600]; FKBP4 (BioGRID) [PMID 36517590]; FKBP8 (BioGRID) [PMID 36517590]; FLG (BioGRID) [PMID 24457600]; FLG2 (BioGRID) [PMID 36517590]; FLNA (BioGRID) [PMID 33849069, 36517590]; FLNB (BioGRID) [PMID 36517590]; FLOT1 (BioGRID) [PMID 36517590]; FLOT2 (BioGRID) [PMID 36517590]; FMR1 (BioGRID) [PMID 27634302]; FNBP1L (IntAct/BioGRID) [PMID 26496610]; FOXM1 (BioGRID) [PMID 27303043]; FOXP4-AS1 (BioGRID) [PMID 29859193]; FRG1 (BioGRID) [PMID 27634302]; FSCN1 (BioGRID) [PMID 27634302, 36517590]; FTSJ3 (BioGRID) [PMID 36517590]; FUS (BioGRID) [PMID 24457600]; FXR1 (BioGRID) [PMID 27634302, 36517590]; G3BP1 (BioGRID) [PMID 36517590]; G6PD (BioGRID) [PMID 36517590]; GADD45G (IntAct/BioGRID) [PMID 21900206]; GALK1 (BioGRID) [PMID 36517590]; GANAB (BioGRID) [PMID 36517590]; GAPDH (BioGRID) [PMID 36517590].
EZH2 interacts with GATA4 (BioGRID) [PMID 22215809]; GATAD1 (BioGRID) [PMID 24981860]; GATAD2A (BioGRID) [PMID 24981860, 27634302]; GATAD2B (BioGRID) [PMID 24981860, 27634302]; GBE1 (BioGRID) [PMID 36517590]; GCLM (BioGRID) [PMID 36517590]; GCN1 (BioGRID) [PMID 27634302, 36517590]; GDI1 (BioGRID) [PMID 36517590]; GDI2 (BioGRID) [PMID 36517590]; GEMIN7 (IntAct/BioGRID) [PMID 26496610]; GFAP (BioGRID) [PMID 36517590]; GIT1 (BioGRID) [PMID 27716745, 31860165, 33293663]; GLIPR2 (BioGRID) [PMID 36517590]; GLOD4 (BioGRID) [PMID 36517590]; GLS (BioGRID) [PMID 36517590]; GMPS (BioGRID) [PMID 36517590]; GNAI2 (BioGRID) [PMID 36517590]; GNAS (BioGRID) [PMID 36517590]; GNAT1 (BioGRID) [PMID 36517590]; GNB1 (BioGRID) [PMID 36517590]; GNB2 (BioGRID) [PMID 36517590]; GNB3 (BioGRID) [PMID 36517590]; GOLGA4 (BioGRID) [PMID 36517590]; GOT1 (BioGRID) [PMID 36517590]; GOT2 (BioGRID) [PMID 36517590].
EZH2 interacts with GPATCH11 (BioGRID) [PMID 27634302]; GPC1 (BioGRID) [PMID 36517590]; GPC4 (BioGRID) [PMID 36517590]; GPI (BioGRID) [PMID 36517590]; GRN (BioGRID) [PMID 36517590]; GSN (BioGRID) [PMID 36517590]; GSTP1 (BioGRID) [PMID 36517590]; GTF2I (BioGRID) [PMID 28068325]; GTF3C1 (IntAct/BioGRID/HPRD) [PMID 16169070, 27634302]; GTF3C2 (BioGRID) [PMID 27634302]; GTF3C3 (BioGRID) [PMID 27634302]; GTF3C4 (BioGRID) [PMID 27634302]; GTF3C5 (BioGRID) [PMID 27634302]; GTF3C6 (BioGRID) [PMID 27634302]; GULP1 (BioGRID) [PMID 36517590]; H1-0 (BioGRID) [PMID 35271311, 36517590]; H1-1 (BioGRID) [PMID 16431907]; H1-10 (BioGRID) [PMID 36517590]; H1-2 (BioGRID) [PMID 36517590]; H1-3 (BioGRID) [PMID 27634302]; H1-5 (BioGRID) [PMID 36517590]; H2AC11 (IntAct/DIP) [PMID 21179169]; H2AC12 (BioGRID) [PMID 36517590]; H2AC13 (IntAct/DIP) [PMID 21179169]; H2AC15 (IntAct/DIP) [PMID 21179169].
EZH2 interacts with H2AC16 (IntAct/DIP) [PMID 21179169]; H2AC17 (IntAct/DIP) [PMID 21179169]; H2AC4 (BioGRID) [PMID 24457600, 27248496, 33479123]; H2AC8 (BioGRID) [PMID 24457600, 27248496, 33479123]; H2AX (IntAct) [PMID 22094255]; H2AZ2 (BioGRID) [PMID 36517590]; H2BC12 (BioGRID) [PMID 36517590]; H2BC20P (BioGRID) [PMID 27634302]; H2BC21 (BioGRID) [PMID 35271311]; H3-3A (IntAct/BioGRID) [PMID 24183680, 27705803, 36089195]; H3-3B (IntAct/BioGRID) [PMID 24183680, 27705803, 36089195]; H3-4 (BioGRID) [PMID 21078963, 21190999, 24457600]; H3-5 (BioGRID) [PMID 36517590]; H3C1 (BioGRID) [PMID 16224021, 16431907, 33479123, 34079125, 35013218, 36089195 and 1 more]; H3C10 (BioGRID) [PMID 16224021, 16431907, 33479123, 34079125, 35013218, 36089195 and 1 more]; H3C11 (BioGRID) [PMID 16224021, 16431907, 33479123, 34079125, 35013218, 36089195 and 1 more]; H3C12 (BioGRID) [PMID 16224021, 16431907, 33479123, 34079125, 35013218, 36089195 and 1 more]; H3C2 (BioGRID) [PMID 16224021, 16431907, 33479123, 34079125, 35013218, 36089195 and 1 more]; H3C3 (BioGRID) [PMID 16224021, 16431907, 33479123, 34079125, 35013218, 36089195 and 1 more]; H3C4 (BioGRID) [PMID 16224021, 16431907, 33479123, 34079125, 35013218, 36089195 and 1 more]; H3C6 (BioGRID) [PMID 16224021, 16431907, 33479123, 34079125, 35013218, 36089195 and 1 more]; H3C7 (BioGRID) [PMID 16224021, 16431907, 33479123, 34079125, 35013218, 36089195 and 1 more]; H3C8 (BioGRID) [PMID 16224021, 16431907, 33479123, 34079125, 35013218, 36089195 and 1 more]; H4C1 (BioGRID) [PMID 24457600, 27248496, 30804502, 36517590]; H4C11 (BioGRID) [PMID 24457600, 27248496, 30804502, 36517590].
EZH2 interacts with H4C12 (BioGRID) [PMID 24457600, 27248496, 30804502, 36517590]; H4C13 (BioGRID) [PMID 24457600, 27248496, 30804502, 36517590]; H4C14 (BioGRID) [PMID 24457600, 27248496, 30804502, 36517590]; H4C15 (BioGRID) [PMID 24457600, 27248496, 30804502, 36517590]; H4C16 (BioGRID) [PMID 24457600, 27248496, 30804502, 36517590]; H4C2 (BioGRID) [PMID 24457600, 27248496, 30804502, 36517590]; H4C3 (BioGRID) [PMID 24457600, 27248496, 30804502, 36517590]; H4C4 (BioGRID) [PMID 24457600, 27248496, 30804502, 36517590]; H4C5 (BioGRID) [PMID 24457600, 27248496, 30804502, 36517590]; H4C6 (BioGRID) [PMID 24457600, 27248496, 30804502, 36517590]; H4C8 (BioGRID) [PMID 24457600, 27248496, 30804502, 36517590]; H4C9 (BioGRID) [PMID 24457600, 27248496, 30804502, 36517590]; HACD3 (BioGRID) [PMID 27634302]; HADHA (BioGRID) [PMID 36517590]; HADHB (BioGRID) [PMID 36517590]; HASPIN (BioGRID) [PMID 27634302]; HAT1 (BioGRID) [PMID 34564701, 36517590]; HAUS4 (BioGRID) [PMID 27634302]; HAUS8 (BioGRID) [PMID 27634302]; HBB (BioGRID) [PMID 36517590]; HCFC1 (BioGRID) [PMID 27634302]; HDAC1 (IntAct/BioGRID/HPRD) [PMID 10581039, 15520282, 21685935, 22439931, 24771265, 26344197 and 1 more]; HDAC2 (DIP/BioGRID) [PMID 10581039, 20075857, 21685935, 24981860, 26344197, 36517590]; HDAC3 (IntAct/BioGRID) [PMID 21685935, 23079660]; HDAC4 (BioGRID) [PMID 36517590].
EZH2 interacts with HDAC5 (BioGRID) [PMID 27634302]; HDGF (BioGRID) [PMID 36517590]; HDGFL2 (BioGRID) [PMID 27634302]; HDLBP (BioGRID) [PMID 36517590]; HELB (BioGRID) [PMID 27634302]; HELLS (BioGRID) [PMID 27634302]; HELZ2 (BioGRID) [PMID 36517590]; HHIPL1 (BioGRID) [PMID 36517590]; HIC1 (BioGRID) [PMID 22315224]; HINT1 (BioGRID) [PMID 36517590]; HK1 (BioGRID) [PMID 36517590]; HLA-A (BioGRID) [PMID 36517590]; HLA-B (BioGRID) [PMID 36517590]; HLX (IntAct) [PMID 23455154]; HMG20A (BioGRID) [PMID 27634302]; HMGA1 (BioGRID) [PMID 27634302, 35163710, 35271311]; HMGA2 (BioGRID) [PMID 27634302]; HMGB2 (BioGRID) [PMID 36517590]; HMGN4 (BioGRID) [PMID 36517590]; HMGN5 (BioGRID) [PMID 35271311]; HMGXB4 (BioGRID) [PMID 24981860]; HNF4A (BioGRID) [PMID 25391650]; HNRNPA1 (BioGRID) [PMID 36517590]; HNRNPA2B1 (BioGRID) [PMID 36517590]; HNRNPA3 (BioGRID) [PMID 36517590].
EZH2 interacts with HNRNPAB (BioGRID) [PMID 24457600, 36517590]; HNRNPC (BioGRID) [PMID 36517590]; HNRNPD (BioGRID) [PMID 36517590]; HNRNPDL (BioGRID) [PMID 36517590]; HNRNPF (BioGRID) [PMID 36517590]; HNRNPH3 (BioGRID) [PMID 36517590]; HNRNPK (BioGRID) [PMID 36517590]; HNRNPL (BioGRID) [PMID 36517590]; HNRNPM (BioGRID) [PMID 36517590]; HNRNPR (BioGRID) [PMID 36517590]; HNRNPU (BioGRID) [PMID 36517590]; HNRNPUL2 (BioGRID) [PMID 36517590]; HOTAIR (BioGRID) [PMID 21123648, 22659877, 23624935, 24320048]; HOXA11-AS (BioGRID) [PMID 35559404]; HP1BP3 (BioGRID) [PMID 36517590]; HPGD (BioGRID) [PMID 36517590]; HSP90AA1 (BioGRID) [PMID 28914785, 36517590]; HSP90AB1 (BioGRID) [PMID 36517590]; HSP90B1 (BioGRID) [PMID 36517590]; HSPA1A (BioGRID) [PMID 24457600, 36517590]; HSPA1B (BioGRID) [PMID 24457600, 36517590]; HSPA4 (BioGRID) [PMID 36517590]; HSPA5 (BioGRID) [PMID 36517590]; HSPA6 (BioGRID) [PMID 36517590]; HSPA7 (BioGRID) [PMID 24457600, 36517590].
EZH2 interacts with HSPA8 (BioGRID) [PMID 36517590]; HSPA9 (BioGRID) [PMID 36517590]; HSPB1 (BioGRID) [PMID 24457600, 36517590]; HSPD1 (BioGRID) [PMID 36517590]; HSPE1 (BioGRID) [PMID 36517590]; HSPH1 (BioGRID) [PMID 36517590]; HTATSF1 (BioGRID) [PMID 27634302]; HTRA1 (BioGRID) [PMID 36517590]; HUWE1 (IntAct/BioGRID) [PMID 26496610, 27634302]; HYDIN (BioGRID) [PMID 27634302]; HYOU1 (BioGRID) [PMID 24457600]; IARS2 (BioGRID) [PMID 36517590]; IBTK (BioGRID) [PMID 27634302]; IDH1 (BioGRID) [PMID 36517590]; IDH2 (BioGRID) [PMID 36517590]; IDH3B (BioGRID) [PMID 36517590]; IDH3G (BioGRID) [PMID 36517590]; IFIT1 (BioGRID) [PMID 36517590]; IGHV4OR15-8 (BioGRID) [PMID 27634302]; IGLL5 (BioGRID) [PMID 24457600]; IKBIP (BioGRID) [PMID 27634302]; IL1A (BioGRID) [PMID 31953354]; IL1B (BioGRID) [PMID 31953354]; ILF2 (BioGRID) [PMID 24457600, 36517590]; ILF3 (BioGRID) [PMID 24457600, 36517590].
EZH2 interacts with IMMT (BioGRID) [PMID 24457600, 36517590]; IMPDH2 (BioGRID) [PMID 36517590]; INA (BioGRID) [PMID 36517590]; ING1 (BioGRID) [PMID 27634302]; ING4 (BioGRID) [PMID 27634302]; INTS1 (BioGRID) [PMID 27634302]; INTS2 (BioGRID) [PMID 27634302]; INTS3 (BioGRID) [PMID 27634302]; INTS4 (BioGRID) [PMID 27634302]; INTS8 (BioGRID) [PMID 36517590]; IPO5 (BioGRID) [PMID 27634302, 36517590]; IPO7 (BioGRID) [PMID 27634302]; IQCD (BioGRID) [PMID 27634302]; IQGAP1 (BioGRID) [PMID 36517590]; ISG15 (BioGRID) [PMID 36517590]; ITGA3 (BioGRID) [PMID 36517590]; ITGB1 (BioGRID) [PMID 36517590]; ITSN2 (IntAct/BioGRID) [PMID 26496610]; IWS1 (BioGRID) [PMID 27634302]; JAK2 (BioGRID) [PMID 24469040]; JARID2 (IntAct/DIP/BioGRID) [PMID 20075857, 20123894, 24457600, 24981860, 26496610, 27634302 and 6 more]; JUP (BioGRID) [PMID 36517590]; KAT2B (BioGRID) [PMID 25800736]; KAT7 (BioGRID) [PMID 24457600, 27634302]; KCTD6 (BioGRID) [PMID 27634302].
EZH2 interacts with KDM1A (IntAct/BioGRID) [PMID 23455924, 31130994]; KDM2B (BioGRID) [PMID 19202064]; KDM5A (BioGRID) [PMID 18483221]; KDM5B (BioGRID) [PMID 27634302]; KDM5D (BioGRID) [PMID 36517590]; KDM6A (BioGRID) [PMID 27634302]; KHDRBS1 (BioGRID) [PMID 24457600]; KHSRP (BioGRID) [PMID 36517590]; KIF20A (BioGRID) [PMID 27634302]; KIF5B (BioGRID) [PMID 24457600, 36517590]; KIF5C (BioGRID) [PMID 36517590]; KLC1 (BioGRID) [PMID 24457600, 36517590]; KLC2 (BioGRID) [PMID 24457600]; KLC4 (BioGRID) [PMID 24457600]; KLHDC2 (IntAct/BioGRID/HPRD) [PMID 16169070]; KLHL12 (BioGRID) [PMID 24457600]; KMT2A (BioGRID) [PMID 27634302]; KMT2C (BioGRID) [PMID 27634302]; KMT2D (BioGRID) [PMID 27634302]; KMT5A (BioGRID) [PMID 12351676]; KNOP1 (BioGRID) [PMID 27634302]; KPNA2 (BioGRID) [PMID 27634302]; KPNA3 (BioGRID) [PMID 27634302]; KPNA4 (BioGRID) [PMID 27634302]; KPNB1 (BioGRID) [PMID 27634302, 36517590].
EZH2 interacts with KRR1 (BioGRID) [PMID 27634302]; KRT1 (BioGRID) [PMID 36517590]; KRT10 (BioGRID) [PMID 36517590]; KRT14 (BioGRID) [PMID 36517590]; KRT16 (BioGRID) [PMID 36517590]; KRT17 (BioGRID) [PMID 36517590]; KRT2 (BioGRID) [PMID 36517590]; KRT33B (BioGRID) [PMID 36517590]; KRT5 (BioGRID) [PMID 36517590]; KRT6A (BioGRID) [PMID 36517590]; KRT6B (BioGRID) [PMID 36517590]; KRT6C (BioGRID) [PMID 36517590]; KRT77 (BioGRID) [PMID 36517590]; KRT86 (BioGRID) [PMID 36517590]; KRT9 (BioGRID) [PMID 36517590]; KRTAP10-9 (IntAct/BioGRID) [PMID 32296183]; L1TD1 (BioGRID) [PMID 27634302]; L3MBTL3 (BioGRID) [PMID 27634302]; LAMA5 (BioGRID) [PMID 36517590]; LAMP1 (BioGRID) [PMID 36517590]; LAMP2 (BioGRID) [PMID 36517590]; LAP3 (BioGRID) [PMID 36517590]; LARP1 (BioGRID) [PMID 24457600]; LARP4B (BioGRID) [PMID 27634302]; LASP1 (BioGRID) [PMID 36517590].
EZH2 interacts with LATS2 (BioGRID) [PMID 27434182]; LCOR (IntAct/BioGRID) [PMID 24457600, 24981860, 26496610, 27634302, 27705803, 33961781 and 1 more]; LDAF1 (BioGRID) [PMID 27634302]; LDHA (BioGRID) [PMID 36517590]; LDHB (BioGRID) [PMID 36517590]; LEKR1 (BioGRID) [PMID 27634302]; LGALS1 (BioGRID) [PMID 36517590]; LGALS3BP (BioGRID) [PMID 36517590]; LGALS7 (BioGRID) [PMID 24457600]; LGALS7B (BioGRID) [PMID 24457600]; LGALS8 (BioGRID) [PMID 36517590]; LIG1 (BioGRID) [PMID 27634302]; LIG3 (BioGRID) [PMID 27634302]; LIMA1 (BioGRID) [PMID 24457600]; LIN28A (BioGRID) [PMID 27634302]; LIN37 (BioGRID) [PMID 24981860]; LIN7C (BioGRID) [PMID 36517590]; LIN9 (BioGRID) [PMID 24981860]; LINC00511 (BioGRID) [PMID 31646568]; LMAN2L (BioGRID) [PMID 27634302]; LMNA (BioGRID) [PMID 30419336, 36517590]; LMNB1 (BioGRID) [PMID 36517590]; LMNB2 (BioGRID) [PMID 36517590]; LRPPRC (BioGRID) [PMID 24457600, 36517590]; LRRC15 (BioGRID) [PMID 27634302].
EZH2 interacts with LRRC40 (BioGRID) [PMID 24457600]; LRRC47 (BioGRID) [PMID 27634302]; LRRC59 (BioGRID) [PMID 27634302, 36517590]; LRRC8E (BioGRID) [PMID 27634302]; LRWD1 (BioGRID) [PMID 27634302]; LSM14B (BioGRID) [PMID 27634302]; LUC7L2 (BioGRID) [PMID 24457600, 36517590]; LUZP1 (BioGRID) [PMID 27634302]; LYAR (BioGRID) [PMID 27634302]; LYRM1 (BioGRID) [PMID 27634302]; MACROH2A1 (IntAct/DIP/BioGRID) [PMID 19734898, 24457600, 28242625]; MACROH2A2 (IntAct/DIP) [PMID 19734898]; MAD2L2 (BioGRID) [PMID 27634302]; MAGED1 (BioGRID) [PMID 27634302]; MAGED2 (BioGRID) [PMID 36517590]; MAGOH (BioGRID) [PMID 24457600]; MAGOHB (BioGRID) [PMID 27634302]; MAP1B (BioGRID) [PMID 36517590]; MAP2K2 (BioGRID) [PMID 36517590]; MAP3K2 (BioGRID) [PMID 36517590]; MAP3K20 (IntAct/BioGRID) [PMID 21900206]; MAP3K7 (IntAct/BioGRID) [PMID 21900206]; MAP4 (BioGRID) [PMID 36517590]; MAPK1 (BioGRID) [PMID 36517590]; MAPK8IP2 (IntAct/BioGRID) [PMID 21900206].
EZH2 interacts with MAPKAPK3 (IntAct/BioGRID) [PMID 21900206]; MAPRE1 (BioGRID) [PMID 35271311]; MARCKS (BioGRID) [PMID 36517590]; MAT2A (BioGRID) [PMID 36517590]; MATR3 (BioGRID) [PMID 36517590]; MAX (BioGRID) [PMID 35210568]; MAZ (BioGRID) [PMID 27634302]; MBD2 (BioGRID) [PMID 24981860]; MBD3 (BioGRID) [PMID 24981860, 27634302]; MBOAT7 (BioGRID) [PMID 36517590]; MCM2 (BioGRID) [PMID 27634302, 36517590]; MCM3 (BioGRID) [PMID 36517590]; MCM4 (BioGRID) [PMID 36517590]; MCM5 (BioGRID) [PMID 27634302]; MCM6 (BioGRID) [PMID 36517590]; MCM7 (BioGRID) [PMID 27634302, 36517590]; MDM2 (BioGRID) [PMID 26748827, 32427989]; MDM4 (BioGRID) [PMID 32427989]; MECP2 (BioGRID) [PMID 27634302]; MED1 (BioGRID) [PMID 17502350]; MELK (BioGRID) [PMID 31434700]; METTL17 (IntAct/BioGRID) [PMID 24981860, 36517590]; MFSD1 (BioGRID) [PMID 36517590]; MKI67 (IntAct/BioGRID) [PMID 26496610, 36517590]; MKRN2 (IntAct/BioGRID) [PMID 26496610, 32460013].